Relations of Homo sapiens NR3C1 in curated interaction databases, through Pathway Commons (part 2 of 2)

NR3C1 interacts with NCAPD3 (BioGRID) [PMID 31182584]; NCBP1 (BioGRID) [PMID 31182584]; NCL (BioGRID/HPRD) [PMID 11162542]; NCLN (BioGRID) [PMID 31182584]; NCOA1 (IntAct/BioGRID) [PMID 9590696, 10659697, 10731636, 11266503, 12118039, 16423881 and 4 more]; NCOA2 (BIND/BioGRID/HPRD) [PMID 9590696, 9920895, 11266503, 11704662, 12151000, 28611094 and 2 more]; NCOA3 (BioGRID) [PMID 11266503, 12917342, 18160712, 28611094, 31182584, 36613751]; NCOA4 (BioGRID) [PMID 10517667]; NCOA6 (BioGRID/HPRD) [PMID 10567404, 10866662, 28611094, 31182584, 36613751]; NCOR1 (BioGRID/HPRD) [PMID 12011091, 12569182, 15016838, 15870285, 28611094, 31182584]; NCOR2 (BioGRID) [PMID 12011091, 15870285, 31182584]; NDUFA9 (BioGRID) [PMID 31182584]; NDUFS1 (BioGRID) [PMID 31182584]; NDUFS2 (BioGRID) [PMID 31182584]; NDUFV2 (BioGRID) [PMID 31182584]; NEB (BioGRID) [PMID 31182584]; NEDD4L (BioGRID) [PMID 9649342]; NEK4 (BioGRID) [PMID 31182584]; NF1 (BioGRID) [PMID 31182584]; NFATC1 (BioGRID) [PMID 10623828]; NFIA (BioGRID) [PMID 31182584]; NFIB (BioGRID) [PMID 31182584]; NFKB1 (BioGRID/HPRD) [PMID 7823959, 16380507]; NFKB2 (BioGRID/HPRD) [PMID 7823959]; NFKBIB (BioGRID) [PMID 31182584].
NR3C1 interacts with NFYB (BioGRID) [PMID 31182584]; NGDN (BioGRID) [PMID 31182584]; NHP2 (BioGRID) [PMID 31182584]; NIPBL (BioGRID) [PMID 31182584]; NKX3-1 (IntAct/DIP) [PMID 27339988]; NOB1 (BioGRID) [PMID 31182584]; NOL6 (BioGRID) [PMID 31182584]; NOL7 (BioGRID) [PMID 31182584]; NOMO3 (BioGRID) [PMID 31182584]; NONO (BioGRID) [PMID 34610959]; NOSIP (BioGRID) [PMID 31182584]; NR0B1 (BioGRID) [PMID 18160712, 27803151]; NR0B2 (BioGRID) [PMID 27803151, 36613751]; NR1H3 (BioGRID) [PMID 22457708]; NR2E3 (IntAct/BioGRID) [PMID 20211142]; NR2F2 (BioGRID/HPRD) [PMID 14739255]; NR2F6 (BioGRID/HPRD) [PMID 10713182]; NR3C2 (BioGRID/HPRD) [PMID 11154266, 16131566]; NR4A1 (IntAct/BioGRID) [PMID 21900206]; NR4A3 (BioGRID) [PMID 31182584]; NRIP1 (IntAct/DIP/BioGRID) [PMID 9920921, 10364267, 10659697, 11266503, 12773562, 20211142 and 2 more]; NRROS (BioGRID) [PMID 31182584]; NSA2 (BioGRID) [PMID 31182584]; NSDHL (BioGRID) [PMID 31182584]; NTPCR (BioGRID) [PMID 31182584].
NR3C1 interacts with NTRK2 (IntAct/DIP) [PMID 19126684]; NUBP2 (BioGRID) [PMID 31182584]; NUP188 (BioGRID) [PMID 28611094]; NUP210 (BioGRID) [PMID 28611094]; NUP54 (BioGRID) [PMID 27803151]; NXF5 (BioGRID) [PMID 31182584]; NYAP2 (BioGRID) [PMID 31182584]; ONECUT1 (BioGRID/HPRD) [PMID 10430878]; OR2T1 (BioGRID) [PMID 31182584]; OR52P1 (BioGRID) [PMID 31182584]; ORC3 (BioGRID) [PMID 31182584]; ORC6 (BioGRID) [PMID 31182584]; OSBP (BioGRID) [PMID 31182584]; OSGEP (IntAct/BioGRID) [PMID 21900206]; OTOP1 (BioGRID) [PMID 31182584]; OTUD4 (BioGRID) [PMID 31182584]; P4HA1 (BioGRID) [PMID 35124280]; PARD6G (BioGRID) [PMID 31182584]; PARP1 (BioGRID) [PMID 28611094]; PARP4 (BioGRID) [PMID 31182584]; PAXIP1 (BioGRID) [PMID 31182584]; PBRM1 (BioGRID) [PMID 31182584]; PBX1 (BioGRID) [PMID 12487626]; PCK2 (BioGRID) [PMID 31182584]; PCYOX1 (BioGRID) [PMID 35124280].
NR3C1 interacts with PDCD6 (BioGRID) [PMID 31182584]; PDCD6IP (BioGRID) [PMID 31182584]; PDCD7 (BioGRID) [PMID 31182584]; PDE6A (BioGRID) [PMID 31182584]; PDHA1 (BioGRID) [PMID 31182584, 35124280]; PDHB (BioGRID) [PMID 35124280]; PDHX (BioGRID) [PMID 35124280]; PDIA6 (BioGRID) [PMID 35124280]; PDP1 (BioGRID) [PMID 35124280]; PELP1 (BioGRID) [PMID 26825173]; PER2 (IntAct) [PMID 22170608]; PEX14 (BioGRID) [PMID 34079125]; PFDN1 (BioGRID) [PMID 31182584]; PFDN6 (BioGRID) [PMID 31182584]; PHACTR3 (BioGRID) [PMID 31182584]; PHF12 (BioGRID) [PMID 31182584]; PHF3 (IntAct) [PMID 20195357]; PHF5A (BioGRID) [PMID 31182584]; PHF6 (BioGRID) [PMID 31182584]; PHGDH (BioGRID) [PMID 35124280]; PHLDB1 (BioGRID) [PMID 31182584]; PI4KB (BioGRID) [PMID 31182584]; PIAS1 (BioGRID) [PMID 31182584]; PIAS2 (BioGRID) [PMID 11117529, 31182584]; PIGK (BioGRID) [PMID 31182584].
NR3C1 interacts with PIGT (BioGRID) [PMID 31182584]; PIGU (BioGRID) [PMID 31182584]; PIRT (BioGRID) [PMID 31182584]; PITPNM3 (BioGRID) [PMID 31182584]; PLCB1 (BioGRID) [PMID 31182584]; PLEKHA4 (BioGRID) [PMID 31091453]; PLEKHH1 (BioGRID) [PMID 31182584]; PLIN2 (BioGRID) [PMID 35124280]; PLVAP (BioGRID) [PMID 31182584]; PML (IntAct/BioGRID) [PMID 17239008, 20211142, 34795231]; POGZ (BioGRID) [PMID 28611094]; POLE (BioGRID) [PMID 31182584]; POLR1D (IntAct/BioGRID) [PMID 21988832]; POLR1E (BioGRID) [PMID 31182584]; POLR2B (DIP) [PMID 27339988]; POM121C (BioGRID) [PMID 31182584]; PON2 (BioGRID) [PMID 31182584]; POR (BioGRID) [PMID 35124280]; POT1 (BioGRID) [PMID 31182584]; POTEJ (BioGRID) [PMID 31182584]; POU1F1 (BioGRID/HPRD) [PMID 9426156]; POU2F1 (BioGRID/HPRD) [PMID 9584182, 10480874, 10490647, 11997177, 14522952]; POU2F2 (BioGRID/HPRD) [PMID 9584182, 10480874, 10490647]; PPAN (BioGRID) [PMID 28611094]; PPARG (BioGRID) [PMID 15531761].
NR3C1 interacts with PPARGC1A (BioGRID) [PMID 10713165, 18160712, 36613751]; PPFIA3 (BioGRID) [PMID 31182584]; PPID (BioGRID/HPRD) [PMID 9195923, 15004035, 20661446]; PPM1F (BioGRID) [PMID 31182584]; PPP2R2B (BioGRID) [PMID 31182584]; PPP2R3C (BioGRID) [PMID 31182584]; PPP3CA (IntAct) [PMID 20195357]; PPP4R4 (BioGRID) [PMID 31182584]; PPP5C (BioGRID/HPRD) [PMID 9195923, 20661446]; PPT1 (BioGRID) [PMID 31182584]; PRDM5 (BioGRID) [PMID 31182584]; PRDX3 (BioGRID) [PMID 27803151]; PRDX5 (BioGRID) [PMID 31182584]; PRELP (BioGRID) [PMID 31182584]; PREPL (BioGRID) [PMID 31182584]; PREX1 (BioGRID) [PMID 31182584]; PRH1 (BioGRID) [PMID 35124280]; PRH2 (BioGRID) [PMID 35124280]; PRICKLE1 (BioGRID) [PMID 31182584]; PRKACA (HPRD) [PMID 11027313]; PRKDC (BioGRID/HPRD) [PMID 9038175]; PRP4K (BioGRID) [PMID 31182584]; PRPF6 (HPRD) [PMID 12039962]; PRRC2B (BioGRID) [PMID 31182584]; PRRC2C (IntAct) [PMID 20195357].
NR3C1 interacts with PSMC3IP (BioGRID/HPRD) [PMID 11739747]; PTER (BioGRID) [PMID 31182584]; PTGES3 (IntAct/BioGRID/HPRD) [PMID 9261129, 10691735, 15004035, 24949977, 33961781, 35271311]; PTH2R (BioGRID) [PMID 33961781]; PTMS (BioGRID/HPRD) [PMID 10601862, 16150697, 31182584]; PTPN9 (BioGRID) [PMID 31182584]; PTPRN2 (IntAct/BioGRID) [PMID 20195357, 31182584]; PWP1 (BioGRID) [PMID 28611094]; PWP2 (BioGRID) [PMID 31182584]; PYCR1 (BioGRID) [PMID 31182584, 35124280]; PYCR2 (BioGRID) [PMID 31182584]; QKI (BioGRID) [PMID 33961781]; RAB10 (BioGRID) [PMID 31182584]; RAB11A (BioGRID) [PMID 31182584]; RAB11FIP5 (BioGRID) [PMID 31182584]; RAB1B (BioGRID) [PMID 31182584]; RAB21 (BioGRID) [PMID 31182584]; RAB3GAP1 (BioGRID) [PMID 31182584]; RAB4A (BioGRID) [PMID 31182584]; RAB6A (BioGRID) [PMID 31182584]; RAB8A (BioGRID) [PMID 31182584]; RABEP2 (BioGRID) [PMID 22863883]; RABL3 (BioGRID) [PMID 31182584]; RACK1 (BioGRID) [PMID 15955845]; RAD51AP2 (BioGRID) [PMID 31182584].
NR3C1 interacts with RAD54L2 (BioGRID) [PMID 19692572]; RAD9A (BioGRID) [PMID 14966297]; RAF1 (BioGRID) [PMID 11005817]; RAI1 (BioGRID) [PMID 28611094, 31182584]; RAN (BioGRID) [PMID 10508170]; RANBP9 (BioGRID) [PMID 12361945]; RARA (HPRD) [PMID 17641689]; RASA2 (BioGRID) [PMID 31182584]; RASAL2 (BioGRID) [PMID 31182584]; RAVER1 (BioGRID) [PMID 31182584]; RBFOX2 (BioGRID) [PMID 28611094]; RBM11 (BioGRID) [PMID 31182584]; RBM14 (IntAct/BioGRID) [PMID 20211142, 28611094]; RBM22 (BioGRID) [PMID 31182584]; RBM34 (BioGRID) [PMID 28611094, 31182584]; RBM4 (BioGRID) [PMID 31182584]; RBM8A (BioGRID) [PMID 31182584]; RCOR1 (BioGRID) [PMID 28611094]; RCOR3 (BioGRID) [PMID 31182584]; RELA (IntAct/BioGRID/HPRD) [PMID 7659084, 8290595, 10995388, 25202013]; REV3L (BioGRID) [PMID 31182584]; RFC1 (BioGRID) [PMID 31182584]; RFPL2 (BioGRID) [PMID 27803151]; RFX1 (BioGRID) [PMID 31182584]; RGPD1 (BioGRID) [PMID 31182584].
NR3C1 interacts with RGPD2 (BioGRID) [PMID 31182584]; RHEB (BioGRID) [PMID 31182584]; RHOA (BioGRID) [PMID 31182584]; RHOB (BioGRID) [PMID 31182584]; RHOBTB1 (BIND) [PMID 11358960]; RHOT2 (BioGRID) [PMID 31182584]; RIPPLY3 (BioGRID) [PMID 31182584]; RNF123 (BioGRID) [PMID 31182584]; RNF14 (HPRD) [PMID 10085091]; RNF2 (DIP/BioGRID) [PMID 27339988, 31182584]; RNF6 (BioGRID) [PMID 31645658]; ROBO4 (BioGRID) [PMID 31182584]; RPL36AL (BioGRID) [PMID 31182584]; RPL37 (BioGRID) [PMID 31182584]; RPN1 (BioGRID) [PMID 35124280]; RPN2 (BioGRID) [PMID 35124280]; RPRD1B (BioGRID) [PMID 31182584]; RPS19BP1 (BioGRID) [PMID 31182584]; RPS26 (BioGRID) [PMID 34610959]; RPS27A (BioGRID/HPRD) [PMID 11146632, 35124280]; RPS6KA5 (IntAct/BioGRID) [PMID 18511904]; RRP7A (BioGRID) [PMID 31182584]; RRP7BP (BioGRID) [PMID 31182584]; RRP8 (BioGRID) [PMID 31182584]; RSF1 (BioGRID) [PMID 31182584].
NR3C1 interacts with RTN4 (BioGRID) [PMID 35124280]; RXRB (IntAct/BioGRID) [PMID 20211142]; RYR1 (BioGRID) [PMID 31182584]; RYR2 (BioGRID) [PMID 31182584]; S100A8 (BioGRID) [PMID 35124280]; S100A9 (BioGRID) [PMID 35124280]; SALL1 (BioGRID) [PMID 31182584]; SAR1A (BioGRID) [PMID 31182584]; SATB2 (BioGRID) [PMID 31182584]; SBSN (BioGRID) [PMID 35124280]; SCFD2 (BioGRID) [PMID 31182584]; SDF2L1 (BioGRID) [PMID 31182584]; SEC11A (BioGRID) [PMID 31182584]; SEC23IP (BioGRID) [PMID 31182584]; SEC31B (BioGRID) [PMID 31182584]; SEC63 (BioGRID) [PMID 28611094]; SENP3 (BioGRID) [PMID 31182584]; SENP5 (DIP) [PMID 27339988]; SEPTIN6 (IntAct) [PMID 32814053]; SERPINB1 (BioGRID) [PMID 31182584]; SERPINB5 (BioGRID) [PMID 31182584]; SERPINH1 (BioGRID) [PMID 35124280]; SET (BioGRID) [PMID 18096310]; SF3A1 (BioGRID) [PMID 22863883]; SFN (IntAct/BioGRID/HPRD) [PMID 12730237].
NR3C1 interacts with SFPQ (BioGRID) [PMID 19339282]; SFTPA2 (BioGRID) [PMID 31182584]; SGTA (BioGRID) [PMID 24753260]; SHKBP1 (BioGRID) [PMID 27803151]; SIK3 (BioGRID) [PMID 31182584]; SINHCAF (BioGRID) [PMID 31182584]; SLC16A1 (BioGRID) [PMID 28611094]; SLC16A8 (BioGRID) [PMID 31182584]; SLC1A3 (BioGRID) [PMID 31182584]; SLC22A16 (BioGRID) [PMID 31182584]; SLC25A34 (BioGRID) [PMID 31182584]; SLC25A4 (HPRD) [PMID 12039962]; SLC38A1 (BioGRID) [PMID 31182584]; SLC38A2 (BioGRID) [PMID 31182584]; SLC3A2 (BioGRID) [PMID 31182584, 35124280]; SLFN11 (BioGRID) [PMID 31182584]; SLU7 (BioGRID) [PMID 31182584]; SMAD3 (BioGRID/HPRD) [PMID 10518526, 12902338]; SMARCA2 (IntAct/BioGRID/HPRD) [PMID 8223438, 17043312, 20195357, 31182584]; SMARCA4 (IntAct/BioGRID/HPRD) [PMID 9128241, 9590696, 10688647, 12917342, 17387179, 28611094]; SMARCAL1 (BioGRID) [PMID 31182584]; SMARCB1 (BioGRID/HPRD) [PMID 10688647, 28611094, 31182584]; SMARCC1 (IntAct/BioGRID/HPRD) [PMID 9590696, 12917342, 28611094, 31182584]; SMARCC2 (BioGRID/HPRD) [PMID 12917342, 28611094, 31182584]; SMARCD1 (BioGRID/HPRD) [PMID 12917342, 31182584].
NR3C1 interacts with SMARCE1 (BioGRID/HPRD) [PMID 12917342, 31182584]; SMC1A (BioGRID) [PMID 35271311]; SMCHD1 (BioGRID) [PMID 28611094]; SMCR8 (BioGRID) [PMID 31182584]; SMG1 (BioGRID) [PMID 31182584]; SMOC2 (BioGRID) [PMID 31182584]; SNTB2 (BioGRID) [PMID 31182584]; SOAT1 (BioGRID) [PMID 31182584]; SOX14 (IntAct) [PMID 32814053]; SP1 (BioGRID) [PMID 31182584]; SPCS3 (BioGRID) [PMID 31182584]; SPEN (BioGRID) [PMID 28611094, 31182584]; SPIN2A (BioGRID) [PMID 27803151]; SRA1 (BioGRID) [PMID 20398657]; SRC (BioGRID/HPRD) [PMID 16888650, 18160712]; SRP68 (BioGRID) [PMID 31182584]; SRSF1 (BioGRID) [PMID 28611094]; SRSF5 (IntAct) [PMID 20195357]; SRSF9 (BioGRID) [PMID 28611094]; SS18 (BioGRID) [PMID 31182584]; SS18L1 (BioGRID) [PMID 31182584]; SSB (IntAct) [PMID 20195357]; SSBP1 (BioGRID) [PMID 31182584]; SSR1 (BioGRID) [PMID 31182584]; SSX2 (BioGRID) [PMID 31182584].
NR3C1 interacts with SSX2B (BioGRID) [PMID 31182584]; STAG2 (BioGRID) [PMID 31182584]; STAT3 (IntAct/BioGRID/HPRD) [PMID 9388192, 14522952, 25202013, 26508788]; STAT5A (HPRD) [PMID 9528750]; STAT5B (BioGRID/HPRD) [PMID 8878484, 11158330, 11435608]; STIP1 (IntAct/HPRD) [PMID 9261129, 24949977]; STK31 (BioGRID) [PMID 31182584]; STRBP (BioGRID) [PMID 31182584]; STRN3 (BioGRID) [PMID 27803151]; STUB1 (BioGRID) [PMID 11146632, 20661446, 23493285, 31182584]; STXBP1 (BioGRID) [PMID 31182584]; SUGP1 (BioGRID) [PMID 31182584]; SUMO1 (BioGRID/HPRD) [PMID 12193561, 17081986]; SUPT7L (BioGRID) [PMID 31182584]; SURF4 (BioGRID) [PMID 31182584]; SVIL (BioGRID) [PMID 11792840]; SYNE1 (BioGRID) [PMID 31182584]; SYNE2 (BioGRID) [PMID 31182584]; SYPL1 (BioGRID) [PMID 31182584]; SYT1 (HPRD) [PMID 16143103]; TAB2 (BioGRID) [PMID 31182584]; TADA2A (BioGRID) [PMID 9649342]; TAF2 (BioGRID) [PMID 31182584]; TANC2 (BioGRID) [PMID 31182584]; TARBP1 (BioGRID) [PMID 31182584].
NR3C1 interacts with TBC1D25 (BioGRID) [PMID 31182584]; TBC1D32 (BioGRID) [PMID 31182584]; TBL2 (BioGRID) [PMID 31182584]; TBL3 (BioGRID) [PMID 31182584]; TBP (BioGRID) [PMID 9649342]; TBPL1 (BioGRID) [PMID 31182584]; TBRG4 (BioGRID) [PMID 31182584]; TBX4 (BioGRID) [PMID 31182584]; TCAF2 (BioGRID) [PMID 31182584]; TCEAL2 (IntAct) [PMID 20195357]; TCF20 (BioGRID) [PMID 28611094, 31182584]; TCF7 (BioGRID) [PMID 31182584]; TCTE1 (IntAct) [PMID 26638075]; TDG (BioGRID) [PMID 12874288]; TEAD2 (IntAct/BioGRID) [PMID 25609649]; TEFM (BioGRID) [PMID 31182584]; TES (BioGRID) [PMID 28378594]; TF (BioGRID) [PMID 35124280]; TFAP2A (BioGRID) [PMID 28611094, 31182584]; TFE3 (BioGRID) [PMID 31182584]; TFPI2 (BioGRID) [PMID 15004035]; TFRC (BioGRID) [PMID 35124280]; TGFB1I1 (BioGRID/HPRD) [PMID 10848625]; THAP2 (BioGRID) [PMID 31182584]; THBS1 (BioGRID) [PMID 31182584].
NR3C1 interacts with THRAP3 (IntAct) [PMID 20195357]; TIGD5 (BioGRID) [PMID 31182584]; TJP2 (IntAct) [PMID 20195357]; TLE3 (BioGRID) [PMID 28611094, 31182584]; TM9SF3 (BioGRID) [PMID 31182584]; TMED2 (BioGRID) [PMID 31182584]; TMED9 (BioGRID) [PMID 31182584]; TMEM156 (BioGRID) [PMID 31182584]; TMEM165 (BioGRID) [PMID 31182584]; TMEM200A (BioGRID) [PMID 31182584]; TMEM214 (BioGRID) [PMID 35124280]; TMF1 (IntAct/BioGRID) [PMID 20195357]; TMT1A (BioGRID) [PMID 31182584]; TMTC3 (BioGRID) [PMID 31182584]; TNC (BioGRID) [PMID 31182584]; TNS4 (BioGRID) [PMID 27803151]; TOP1 (DIP/BioGRID) [PMID 27339988, 28611094]; TOR1AIP2 (BioGRID) [PMID 31182584]; TP53 (BIND/BioGRID/HPRD) [PMID 9215863, 11080152, 11562347]; TP53BP1 (DIP) [PMID 11320256, 11562347]; TPK1 (BioGRID) [PMID 31182584]; TRA2A (BioGRID) [PMID 28611094]; TRAF2 (BioGRID) [PMID 31182584]; TRAP1 (BioGRID) [PMID 35124280]; TRAPPC11 (BioGRID) [PMID 31182584].
NR3C1 interacts with TRAPPC12 (BioGRID) [PMID 31182584]; TRDN (BioGRID) [PMID 31182584]; TRIM24 (BioGRID/HPRD) [PMID 9115274, 31182584]; TRIM28 (BioGRID/HPRD) [PMID 9742105, 22863883]; TRIM64C (BioGRID) [PMID 31182584]; TRIM67 (BioGRID) [PMID 36215168]; TRIM8 (BioGRID) [PMID 31182584]; TRIP11 (BioGRID) [PMID 31182584]; TRPC4AP (BioGRID) [PMID 31182584]; TRPS1 (BioGRID) [PMID 31182584]; TSG101 (BioGRID/HPRD) [PMID 10508170, 15657031]; TSPYL2 (IntAct) [PMID 20195357]; TTBK2 (BioGRID) [PMID 31182584]; TTC28 (BioGRID) [PMID 31182584]; TTC3 (IntAct) [PMID 20195357]; TTC5 (BioGRID) [PMID 21147850]; TTLL9 (BioGRID) [PMID 31182584]; TTN (BioGRID) [PMID 31182584]; TUBA1C (BioGRID) [PMID 35124280]; TUBB (BioGRID) [PMID 35124280]; TUBB4B (BioGRID) [PMID 35124280]; TUFM (BioGRID) [PMID 35124280]; TXN (BioGRID/HPRD) [PMID 9915858, 19570036]; TXN2 (BioGRID) [PMID 19570036]; TXNDC5 (BioGRID) [PMID 31182584].
NR3C1 interacts with UBA52 (BioGRID/HPRD) [PMID 11146632, 35124280]; UBB (BioGRID/HPRD) [PMID 11146632, 35124280]; UBC (BioGRID/HPRD) [PMID 11146632, 35124280]; UBE2I (BioGRID/HPRD) [PMID 11812797, 19692572]; UBE2L3 (BioGRID) [PMID 17003263]; UBE2N (BioGRID) [PMID 31182584]; UBE3A (DIP/BioGRID) [PMID 9891052, 31182584, 36109631, 36613751]; UBP1 (BioGRID) [PMID 31182584]; UBR1 (BioGRID) [PMID 33229537]; UBR4 (BioGRID) [PMID 31182584]; UHRF1 (BioGRID) [PMID 33844457]; UNC5C (BioGRID) [PMID 31182584]; UQCRH (BioGRID) [PMID 31182584]; UQCRQ (BioGRID) [PMID 31182584]; URB2 (BioGRID) [PMID 31182584]; USH1G (BioGRID) [PMID 31182584]; USP2 (BioGRID) [PMID 36109631]; USP24 (BioGRID) [PMID 31182584]; USP39 (BioGRID) [PMID 31182584]; USP47 (BioGRID) [PMID 31182584]; USP49 (BioGRID) [PMID 34610959]; USP6 (BioGRID) [PMID 31182584]; USP8 (BioGRID) [PMID 31182584]; USP9X (BioGRID) [PMID 31182584]; UTP6 (BioGRID) [PMID 31182584].
NR3C1 interacts with UTY (BioGRID) [PMID 31182584]; VAT1 (BioGRID) [PMID 35124280]; VDAC1 (BioGRID) [PMID 35124280]; VHL (BioGRID) [PMID 31182584]; VIL1 (BioGRID) [PMID 35124280]; VIRMA (BioGRID) [PMID 29507755, 31182584]; VKORC1 (BioGRID) [PMID 31182584]; VPS13A (BioGRID) [PMID 31182584]; VPS33A (BioGRID) [PMID 31182584]; VTN (BioGRID) [PMID 31182584]; WASF1 (BioGRID) [PMID 31182584]; WBP4 (BioGRID) [PMID 31182584]; WDFY3 (BioGRID) [PMID 31182584]; WDHD1 (BioGRID) [PMID 31182584]; WDR17 (BioGRID) [PMID 31182584]; WDR19 (BioGRID) [PMID 31182584]; WDR64 (BioGRID) [PMID 31182584]; WDR75 (BioGRID) [PMID 31182584]; WDR86 (BioGRID) [PMID 31182584]; WEE1 (BioGRID) [PMID 31182584]; WTIP (BioGRID) [PMID 27803151]; XPC (BioGRID) [PMID 31182584]; XPNPEP3 (BioGRID) [PMID 35124280]; YEATS2 (BioGRID) [PMID 31182584]; YME1L1 (BioGRID) [PMID 31182584].
NR3C1 interacts with YWHAH (BioGRID/HPRD) [PMID 9079630]; YY2 (BioGRID) [PMID 31182584]; ZBED3 (BioGRID) [PMID 31182584]; ZBTB16 (BioGRID/HPRD) [PMID 14521715]; ZBTB20 (IntAct/BioGRID) [PMID 20211142]; ZBTB3 (IntAct/BioGRID) [PMID 20211142]; ZBTB9 (IntAct/BioGRID) [PMID 20211142]; ZDBF2 (BioGRID) [PMID 31182584]; ZFAND4 (BioGRID) [PMID 31182584]; ZFP82 (BioGRID) [PMID 31182584]; ZFX (BioGRID) [PMID 28611094]; ZHX1 (IntAct) [PMID 20195357]; ZHX3 (BioGRID) [PMID 31182584]; ZMPSTE24 (BioGRID) [PMID 35124280]; ZMYM2 (BioGRID) [PMID 31182584]; ZNF142 (BioGRID) [PMID 31182584]; ZNF143 (BioGRID) [PMID 31182584]; ZNF219 (BioGRID) [PMID 31182584]; ZNF227 (BioGRID) [PMID 31182584]; ZNF251 (BioGRID) [PMID 31182584]; ZNF281 (BioGRID) [PMID 31182584]; ZNF420 (BioGRID) [PMID 28611094]; ZNF442 (BioGRID) [PMID 31182584]; ZNF444 (BioGRID) [PMID 31182584]; ZNF483 (IntAct) [PMID 20195357].
NR3C1 interacts with ZNF496 (IntAct/BioGRID) [PMID 20211142]; ZNF512 (BioGRID) [PMID 28611094, 31182584]; ZNF516 (BioGRID) [PMID 31182584]; ZNF536 (BioGRID) [PMID 31182584]; ZNF568 (BioGRID) [PMID 31182584]; ZNF655 (DIP) [PMID 27339988]; ZNF665 (BioGRID) [PMID 31182584]; ZNF687 (BioGRID) [PMID 31182584]; ZNF823 (BioGRID) [PMID 31182584]; ZNFX1 (BioGRID) [PMID 31182584].
NR3C1 is in a complex with CBX3 (CORUM) [PMID 28615290]; DCP1A (CORUM) [PMID 25775514]; EHMT1 (CORUM) [PMID 28615290]; EHMT2 (CORUM) [PMID 28615290]; HNRNPU (CORUM) [PMID 9353307]; PNRC2 (CORUM) [PMID 25775514]; UPF1 (CORUM) [PMID 25775514].